Organism: Homo sapiens
Source: MSigDB 2026.2.Hs, Human Phenotype Ontology

Members (5):
TRAF7, MED16, GGCX, SMC5, SPRED1

Gene set: HP_SUPRAVALVAR_PULMONARY_STENOSIS
Supravalvar pulmonary stenosis. A cardiovascular malformation associated with narrowing at the level of the pulmonary sinotubular junction above the pulmonic valve. [PMID:34304616]
Exact source: HP:0034349
